# tissue morphogenesis

Organism: Mus musculus
Source: Gene Ontology annotations
Aspect: biological process
Further genes annotated only to more specific terms: 686
Evidence codes: IEA electronic annotation; IGI genetic interaction; IMP mutant phenotype; TAS traceable author statement

The process in which the anatomical structures of a tissue are generated and organized.

Genes annotated directly (10):
- Adam8 (a disintegrin and metallopeptidase domain 8): involved in, TAS PMID:11341326
- Dlg1 (discs large MAGUK scaffold protein 1): acts upstream of or within, IMP PMID:17172448
- Gcnt1 (glucosaminyl (N-acetyl) transferase 1, core 2): acts upstream of or within, IGI with Gcnt3 PMID:19349303; IGI with Gcnt4 PMID:19349303
- Gcnt3 (glucosaminyl (N-acetyl) transferase 3, mucin type): acts upstream of or within, IGI with Gcnt4 PMID:19349303; IGI with Gcnt1 PMID:19349303
- Gcnt4 (glucosaminyl (N-acetyl) transferase 4, core 2 (beta-1,6-N-acetylglucosaminyltransferase)): acts upstream of or within, IGI with Gcnt3 PMID:19349303; IGI with Gcnt1 PMID:19349303; IMP PMID:19349303
- Hhex (hematopoietically expressed homeobox): acts upstream of or within, IMP PMID:21445260
- Lamc1 (laminin, gamma 1): involved in, IMP (occurs in epidermal-dermal junction) PMID:27234308
- Nodal (nodal growth differentiation factor): acts upstream of or within, IMP PMID:11311163
- Septin4 (septin 4): involved in, IMP PMID:30389919
- Smad4 (SMAD family member 4): acts upstream of or within, IMP PMID:9420335

Genes annotated directly: involved in, IEA (6):
Hey1, Hey2, Heyl, Pax3, Pax7, Tcap

Identifier: GO:0048729
Parent terms: is a anatomical structure morphogenesis; part of tissue development
Child terms with annotated genes: morphogenesis of an epithelium (574); optic vesicle morphogenesis (2); ectodermal digestive tract development (2); floor plate morphogenesis (4); mesoderm morphogenesis (76); muscle tissue morphogenesis (86); cartilage morphogenesis (14); Peyer's patch morphogenesis (3); ganglion morphogenesis (2); renal capsule morphogenesis (1); mesenchyme morphogenesis (57); fibrous ring of heart morphogenesis (1)
